microRNA set: negative regulation of monooxygenase activity
Species: Homo sapiens
Database: miEAA, miRPathDB GO Biological process mature

microRNAs (3):
hsa-miR-34b-5p, hsa-miR-199a-5p, hsa-miR-34c-5p
